# 17676974-TableS5

Organism: Homo sapiens
Source: Harmonizome dataset GeneSigDB Published Gene Signatures
Set type: PubMedID
Association: gene-PubMedID associations by PubMedID of publication reporting gene signature
Measurement: association by data aggregation

Genes (340):
ABHD14A ABI1 ACAA1 ACAA2 ACAT1 ACVR1 ACYP1 ADA AK4 AKIRIN1 AKTIP ALDH2 ALDOA ALYREF ANTXR2 ARF4 ARHGAP9 ARHGDIA ARHGDIB ARIH1 ARL1 ARL3 ARL6IP1 ASB13 ASRGL1
ATF1 B3GALNT2 BCAS2 BECN1 BPGM BRCC3 BTF3 BZW1 C1D C9orf78 CAAP1 CABLES1 CALM2 CAPRIN1 CASP7 CAST CAT CCNI CCPG1 CCT2 CCT6A CD34 CDK4 CDK5RAP1 CDYL
CHCHD6 CHP1 CIAO2A CKLF CLCN4 CLTA CNBP CNOT6L COL4A2 COMMD1 COPS6 CTC1 CTPS1 CTSD CTSH CXCL1 CXCR4 CYP4V2 DCUN1D1 DDX3Y DERA DERL1 DEXI DMD DNAJA3
DPAGT1 DRG1 ECHS1 EDEM1 EIF5A ELK3 ELP3 ENG ENTPD5 EPRS1 ERBIN ETAA1 ETFA EXOSC1 EXOSC9 FAM43A FBXO11 FCHO1 FECH FGL2 FKBP5 FLI1 FOXA3 FOXN2 FSCN1
FTO FUCA2 GALC GALNT11 GATAD2A GCNT1 GGH GLRX3 GMPPB GNPTAB GPR65 GRK6 GTPBP1 GTPBP4 H2AZ1 HDAC2 HEXA HLA-A HMGB2 HNRNPAB HNRNPDL HNRNPF HNRNPR ILRUN ITSN1
IVD JADE1 JAGN1 JAK1 JMJD8 KHDRBS1 KIAA2013 KPNA1 KRT8 LAMP2 LAPTM4B LGALS3BP LGALS9 LMNA LORICRIN LYL1 MAFK MAP2K5 MAP4K4 MCM6 METRNL METTL9 MGAT4B MGST2 MIR126
MLF2 MMP2 MRI1 MTAP MTCH1 MTDH MUC13 MYO1E NAA15 NADK NDFIP1 NDRG2 NFE2 NHERF1 NHP2 NOP16 NOP53 NPC1 NUBP2 NUSAP1 OXCT1 P2RY14 PACC1 PAICS PAPOLA
PARN PARP12 PARVG PCDH7 PCK2 PCMTD2 PDE7A PDK1 PEX6 PFKL PGLYRP2 PHB1 PHGDH PIN1 PINK1 PKM PKN1 PLEKHF2 PNRC2 POLDIP2 POLE2 POLR1B PPM1A PPP1CC PPP4C
PRDX3 PRDX4 PRP4K PRPF6 PRR3 PRXL2A PSAT1 PSEN1 PSMA6 PSMB4 PSMC2 PSMC4 PSMC6 PSMF1 PSTPIP1 PTPA PTPN6 PTTG1IP QSER1 RAB22A RAB24 RABAC1 RAD21 RAN RAP1B
RBM22 RBM39 RGCC RGS19 RHOA RHOB RIOX2 RNF115 RNF214 RPA3 RPE RPN2 RPS9 SACS SCARB1 SCP2 SDC1 SDHC SDHD SEC24D SEH1L SELENON SERINC1 SERINC3 SERPINB1
SESN1 SF3A1 SFXN2 SGPP1 SGTA SIL1 SIN3A SLAIN1 SLC10A3 SLC16A1 SLC16A7 SLC1A5 SLC75A1 SMAD2 SMAD7 SMIM7 SMO SNAP23 SNORA66 SNX5 SOS2 SPAST SPATA13 SRP54 SRSF3
ST7 STAP1 STAT5B STK24 STRBP STT3B SUB1 SURF4 SYK SYNGR2 TAF4 TAX1BP1 TEX261 THBS1 TLE4 TM6SF1 TMED5 TMEM123 TMEM168 TMEM192 TMPO TNFRSF1B TRIM37 TRIM8 TSC22D3
TSPAN13 TSPAN5 TSPO TSPYL1 TSR2 TTC8 TWF2 TXNL1 TYMS UBE2E2 UBE2M UBE2R2 UBXN2A UCHL5 UCP2 UNK USP25 USP33 UTP18 VAMP2 VAMP3 VAPA VARS2 VAV1 VDAC3
VLDLR WARS1 WBP1L YAF2 YES1 YWHAE ZBTB14 ZC3HC1 ZFAND2A ZFAND3 ZNF622 ZNF654 ZNF740 ZNF787 ZSCAN12

Study: PMID:17676974
Link: http://genesigdb.org/genesigdb/signaturedetail.jsp?signatureId=17676974-TableS5
